Organism: Homo sapiens
Source: Harmonizome dataset TargetScan Predicted Conserved microRNA Targets
Set type: microRNA
Association: target gene-microRNA associations predicted using conserved miRNA seed sequences
Measurement: association by computational motif search

Genes (65):
- ITM2A (integral membrane protein 2A)
- ZNF629 (zinc finger protein 629)
- SOCS6 (suppressor of cytokine signaling 6)
- CRACD (capping protein inhibiting regulator of actin dynamics)
- ZBTB20 (zinc finger and BTB domain containing 20)
- TNPO1 (transportin 1)
- KDM6B (lysine demethylase 6B)
- JOSD1 (Josephin domain containing 1)
- PTEN (phosphatase and tensin homolog)
- FAT2 (FAT atypical cadherin 2)
- GALNT6 (polypeptide N-acetylgalactosaminyltransferase 6)
- TRPC5 (transient receptor potential cation channel subfamily C member 5)
- DPH6 (diphthamine biosynthesis 6)
- ZCCHC12 (zinc finger CCHC-type containing 12)
- JAZF1 (JAZF zinc finger 1)
- RBBP4 (RB binding protein 4, chromatin remodeling factor)
- C11orf58 (chromosome 11 open reading frame 58)
- POU2F2 (POU class 2 homeobox 2)
- SERBP1 (SERPINE1 mRNA binding protein 1)
- ACOT13 (acyl-CoA thioesterase 13)
- DHDDS (dehydrodolichyl diphosphate synthase subunit)
- CX3CL1 (C-X3-C motif chemokine ligand 1)
- KRABD4 (KRAB domain containing 4)
- NRP2 (neuropilin 2)
- PTCH1 (patched 1)
- STAG2 (STAG2 cohesin complex component)
- WASF3 (WASP family member 3)
- MNT (MAX network transcriptional repressor)
- EGR2 (early growth response 2)
- OTP (orthopedia homeobox)
- COL4A4 (collagen type IV alpha 4 chain)
- NLGN2 (neuroligin 2)
- TMEM209 (transmembrane protein 209)
- GLI3 (GLI family zinc finger 3)
- CD40LG (CD40 ligand)
- TMEM17 (transmembrane protein 17)
- PRKCA (protein kinase C alpha)
- NIBAN1 (niban apoptosis regulator 1)
- CHL1 (cell adhesion molecule L1 like)
- TENT5C (terminal nucleotidyltransferase 5C)
- SLC39A9 (solute carrier family 39 member 9)
- DESI1 (desumoylating isopeptidase 1)
- ZNRF3 (zinc and ring finger 3)
- CLDN2 (claudin 2)
- CPEB2 (cytoplasmic polyadenylation element binding protein 2)
- HMGN2 (high mobility group nucleosomal binding domain 2)
- TACR1 (tachykinin receptor 1)
- KCTD21 (potassium channel tetramerization domain containing 21)
- BACH2 (BACH transcriptional regulator 2)
- CACNA1A (calcium voltage-gated channel subunit alpha1 A)
- PLP1 (proteolipid protein 1)
- NAV1 (neuron navigator 1)
- LHX6 (LIM homeobox 6)
- GRIN2B (glutamate ionotropic receptor NMDA type subunit 2B)
- SCUBE3 (signal peptide, CUB domain and EGF like domain containing 3)
- AGAP2 (ArfGAP with GTPase domain, ankyrin repeat and PH domain 2)
- ANKRD23 (ankyrin repeat domain 23)
- KCTD10 (potassium channel tetramerization domain containing 10)
- ARHGAP26 (Rho GTPase activating protein 26)
- ONECUT2 (one cut homeobox 2)
- PARVA (parvin alpha)
- ZNF652 (zinc finger protein 652)
- TNRC6B (trinucleotide repeat containing adaptor 6B)
- CALN1 (calneuron 1)
- PLEKHM3 (pleckstrin homology domain containing M3)

Set: hsa-miR-296-3p
Link: http://www.targetscan.org/cgi-bin/targetscan/vert_70/targetscan.cgi?mirg=hsa-miR-296-3p
